# Hantaan virus envelope glycoprotein G2 (see comment)

Organism: Homo sapiens
Source: Enrichr library Virus-Host PPI P-HIPSTer 2020
Set type: human proteins that interact, or are predicted to interact, with a virus or viral protein
Resource: http://phipster.org/

Genes (18):
- B2M (beta-2-microglobulin)
- BRCA1 (BRCA1 DNA repair associated)
- FN1 (fibronectin 1)
- GRB2 (growth factor receptor bound protein 2)
- ITGA4 (integrin subunit alpha 4)
- LILRB1 (leukocyte immunoglobulin like receptor B1)
- SFN (stratifin)
- SMAD3 (SMAD family member 3)
- SRC (SRC proto-oncogene, non-receptor tyrosine kinase)
- STAT1 (signal transducer and activator of transcription 1)
- STAT3 (signal transducer and activator of transcription 3)
- VCAM1 (vascular cell adhesion molecule 1)
- YWHAB (tyrosine 3-monooxygenase/tryptophan 5-monooxygenase activation protein beta)
- YWHAE (tyrosine 3-monooxygenase/tryptophan 5-monooxygenase activation protein epsilon)
- YWHAG (tyrosine 3-monooxygenase/tryptophan 5-monooxygenase activation protein gamma)
- YWHAH (tyrosine 3-monooxygenase/tryptophan 5-monooxygenase activation protein eta)
- YWHAQ (tyrosine 3-monooxygenase/tryptophan 5-monooxygenase activation protein theta)
- YWHAZ (tyrosine 3-monooxygenase/tryptophan 5-monooxygenase activation protein zeta)
